Organism: Homo sapiens
Source: DSigDB
Evidence: text mining of abstracts

Genes named with it (2):
- SHBG (sex hormone binding globulin): PMID 21787799, 20164295, 23647561, 20541012, 22188108
- CYP17A1 (cytochrome P450 family 17 subfamily A member 1): PMID 21586563, 23036723, 21843508, 22878120, 21084398, 21084398

Compound: 17-Hydroxypregnenolone
